Specific developmental disorder
Homo sapiens, Enrichr library Jensen DISEASES

Set type: genes associated with a disease
Resource: http://diseases.jensenlab.org/

Genes (9):
RGL1, ETV3, PITRM1, LOC100652824, PAWR, F8WBX8, SAMTOR, MYRFL, FSTL4
